Organism: Homo sapiens
Source: MSigDB 2026.2.Hs, GO biological process

Members (61):
SOX9 WNT6 ZNF35 FZD7 NDUFA13 KLF4 ABL2 PAX2 EPHA3 LYN RXRB MYB WNT3 STRA8 PTK2B FGFR2 ATM ANKK1 WNT11 RORB SNRNP70 WNT10B PTK7 TAT HAND2
DRD2 TBX1 TNF BRINP2 SNW1 GSK3B FZD4 ALDH1A2 LTK MEIOSIN WNT5A CREB1 TWF2 PTK6 LEP TESC ABCA1 WNT5B SLC6A4 RET WNT9B AQP1 HTRA2 FZD10 BRINP1
COL1A1 RARA CYP26B1 OSR1 WNT8B WNT2 BRINP3 WNT3A WNT7B WNT9A SERPINF1

Gene list: GOBP_CELLULAR_RESPONSE_TO_RETINOIC_ACID
cellular response to retinoic acid
Exact source: GO:0071300
